microRNA set: TWISTNB
Species: Homo sapiens
Database: miEAA, NPInter mature

microRNAs (20):
hsa-miR-1252-5p hsa-miR-126-3p hsa-miR-16-2-3p hsa-miR-196a-3p hsa-miR-26b-3p hsa-miR-3065-3p hsa-miR-30a-3p hsa-miR-30b-3p hsa-miR-30c-1-3p hsa-miR-30d-3p hsa-miR-30e-3p hsa-miR-335-3p hsa-miR-4273 hsa-miR-544a hsa-miR-545-3p hsa-miR-548s hsa-miR-586 hsa-miR-628-3p hsa-miR-655-3p hsa-miR-944
